FLURBIPROFEN
Homo sapiens, DGIdb

Targets (6):
- BDNF (brain derived neurotrophic factor): NCI
- UGT2B7 (UDP glucuronosyltransferase family 2 member B7): PharmGKB
- TARDBP (TAR DNA binding protein): DTC
- CYP2C9 (cytochrome P450 family 2 subfamily C member 9): FDA, PharmGKB
- PTGS2 (prostaglandin-endoperoxide synthase 2): inhibitor; ChEMBL, DTC, GuideToPharmacology, TEND, TTD, TdgClinicalTrial
- PTGS1 (prostaglandin-endoperoxide synthase 1): inhibitor; ChEMBL, GuideToPharmacology, TEND
